# positive regulation of nuclear-transcribed mRNA catabolic process, deadenylation-dependent decay

Organism: Bos taurus
Source: Gene Ontology annotations
Aspect: biological process
Evidence codes: IEA electronic annotation; ISS sequence or structural similarity

Any process that activates or increases the frequency, rate or extent of nuclear-transcribed mRNA catabolic process, deadenylation-dependent decay.

Genes annotated directly (4):
- CNOT7 (CCR4-NOT transcription complex subunit 7): involved in, ISS; IEA
- DHX36 (DEAH-box helicase 36): involved in, ISS; IEA
- PABPC1 (poly(A) binding protein cytoplasmic 1): involved in, ISS
- ZFP36 (ZFP36 ring finger protein): involved in, IEA; ISS

Genes annotated directly: involved in, IEA (7):
ZFP36L2, CNOT1, AGO2, ZFP36L1, CPEB3, TNRC6B, TNRC6C

Identifier: GO:1900153
Synonyms: positive regulation of deadenylation-dependent mRNA decay; positive regulation of mRNA breakdown, deadenylation-dependent decay; positive regulation of mRNA catabolic process, deadenylation-dependent; positive regulation of mRNA catabolic process, deadenylylation-dependent; positive regulation of mRNA catabolism, deadenylation-dependent; positive regulation of mRNA catabolism, deadenylylation-dependent
Parent terms: is a positive regulation of mRNA catabolic process; is a regulation of nuclear-transcribed mRNA catabolic process, deadenylation-dependent decay
Regulates: positively regulates nuclear-transcribed mRNA catabolic process, deadenylation-dependent decay
